# toxoplasmosis

Organism: Danio rerio
Source: Alliance of Genome Resources disease annotations
Evidence codes: IEA electronic annotation

A coccidiosis that has material basis in protozoan Toxoplasma gondii. The parasite effects most genera of warm-blooded animals, including humans, but the primary host is the felid (cat) family. Animals are infected by eating infected meat, by ingestion of feces of a cat that has itself recently been infected, or transmission_by mother to fetus. The symptoms include bilateral, nontender cervical or axillary lymphadenopathy, fever, malaise, myalgia, hepatosplenomegaly, anemia and leukopenia.

Associated genes (9):
- il17a/f3 (interleukin 17a/f3): marker via orthology, IEA based on IL17A (Hsa)
- il17a/f1 (interleukin 17a/f1): marker via orthology, IEA based on IL17A (Hsa)
- zgc:153993 (zgc:153993): marker via orthology, IEA based on Bax (Rno)
- nfkbiab (nuclear factor of kappa light polypeptide gene enhancer in B-cells inhibitor, alpha b): implicated via orthology, IEA based on NFKBIA (Hsa)
- ccl35.1 (chemokine (C-C motif) ligand 35, duplicate 1): marker via orthology, IEA based on Ccl5 (Rno)
- nfkbiaa (nuclear factor of kappa light polypeptide gene enhancer in B-cells inhibitor, alpha a): implicated via orthology, IEA based on NFKBIA (Hsa)
- baxa (BCL2 associated X, apoptosis regulator a): marker via orthology, IEA based on Bax (Rno)
- ccl35.2 (chemokine (C-C motif) ligand 35, duplicate 2): marker via orthology, IEA based on Ccl5 (Rno)
- nod2 (nucleotide-binding oligomerization domain containing 2): implicated via orthology, IEA based on NOD2 (Hsa)

Further genes annotated to more specific terms (4):
- mhc2daa (major histocompatibility complex class II DAA gene)
- mhc2dga (major histocompatibility complex class II DGA gene)
- si:busm1-194e12.8 (si:busm1-194e12.8)
- zgc:123107 (zgc:123107)

Identifier: DOID:9965
Synonyms: disseminated toxoplasmosis; Toxoplasma gondii infection; Toxoplasma gondii infections; toxoplasmoses
Parent terms: is a coccidiosis
Child terms with annotated genes: congenital toxoplasmosis (4)
